Organism: Homo sapiens
Source: Human Phenotype Ontology gene annotations

Genes with this phenotype in their diseases (9):
- CHMP2B (charged multivesicular body protein 2B): Behavioral variant of frontotemporal dementia (ORPHA:275864, very frequent)
- DPAGT1 (dolichyl-phosphate N-acetylglucosaminephosphotransferase 1): DPAGT1-CDG (ORPHA:86309, occasional)
- GRN (granulin precursor): Behavioral variant of frontotemporal dementia (ORPHA:275864, very frequent)
- MAPT (microtubule associated protein tau): Behavioral variant of frontotemporal dementia (ORPHA:275864, very frequent); Pick disease (OMIM:172700)
- PSEN1 (presenilin 1): Behavioral variant of frontotemporal dementia (ORPHA:275864, very frequent); Pick disease (OMIM:172700)
- SQSTM1 (sequestosome 1): Behavioral variant of frontotemporal dementia (ORPHA:275864, very frequent)
- TMEM106B (transmembrane protein 106B): Behavioral variant of frontotemporal dementia (ORPHA:275864, very frequent)
- TREM2 (triggering receptor expressed on myeloid cells 2): Behavioral variant of frontotemporal dementia (ORPHA:275864, very frequent)
- VCP (valosin containing protein): Behavioral variant of frontotemporal dementia (ORPHA:275864, very frequent)

Phenotype: Emotional dearth
A diminished ability to experience, express, or connect with emotions across both positive and negative valences. This state is often characterized by a pervasive sense of emotional disconnection or detachment, where the individual may report feeling "numb" or lacking emotional responses that were previously present. The reduction can range from mild dampening of emotional responses to a near-total absence of emotional engagement. It is important to consider the individual's baseline emotional competence, as changes in emotional capacity may be more indicative of this phenomenon in those with a previously broad emotional range.
Identifier: HP:0030213
Synonyms: Emotional blunting; Emotional numbness; Emotionally barren
Parent terms: is a Abnormal emotional state
